Phenotype: muscle birefringence variant
Species: Caenorhabditis elegans
Database: WormBase phenotype annotations
Description: Animals exhibit a weak and abnormal birefringency pattern in muscle fibers when examined using polarized optics.
Identifier: WBPhenotype:0000553
Synonyms: Dim; disorganized muscle
Parent terms: is a body wall muscle morphology variant

Genes whose perturbation gives this phenotype (22):
- C06A5.13: (allele) WBPaper00032351
- cpna-1 (Copine family protein 1): (RNAi) WBPaper00034662
- deb-1 (Vinculin): (allele) WB:WBVar00248742; (allele) WB:WBVar00248766
- dim-1 (Disorganized muscle protein 1): (allele) WBPaper00005804
- goa-1 (Guanine nucleotide-binding protein G(o) subunit alpha): (allele) WBPaper00000914
- let-75: (allele) WB:WBVar00241714
- pat-9 (C2H2-type domain-containing protein;Zinc finger protein pat-9): (RNAi) WBPaper00034662
- pxl-1 (Paxillin homolog 1): (allele) WBPaper00038481
- ttr-6 (Transthyretin-like family protein): (RNAi) WBPaper00034662
- unc-103 (Cyclic nucleotide-binding domain-containing protein;Potassium voltage-gated channel unc-103): (allele) WBPaper00000914
- unc-105 (Degenerin-like protein unc-105): (allele) WBPaper00000914
- unc-27 (Troponin I 2): (allele) WB:WBVar00248850
- unc-52 (Basement membrane proteoglycan;Basement membrane-specific heparan sulfate proteoglycan core protein;Ig-like domain-containing protein): (allele) WBPaper00001779; (allele) WBPaper00002086
- unc-78 (Actin-interacting protein 1): (allele) WB:WBVar00143840
- unc-82 (Protein kinase domain-containing protein): (allele) WBPaper00050557; (allele) WB:WBVar00143842
- unc-87 (Protein unc-87): (allele) WB:WBVar00143839
- unc-89 (Muscle M-line assembly protein unc-89): (allele) WB:WBVar00144017
- unc-90: (allele) WB:WBVar00144019
- unc-94 (Tropomodulin): (allele) WBPaper00032351; (RNAi) WBPaper00032351
- unc-95 (LIM domain-containing protein unc-95): (allele) WB:WBVar00248845
- unc-96 (CRE-UNC-96 protein): (allele) WB:WBVar00248853
- unc-98 (Zinc finger protein unc-98): (allele) WBPaper00000488
